long-chain fatty acid import into peroxisome
Xenopus laevis, Gene Ontology annotations

The directed movement of a long-chain fatty acid into a peroxisome. A long-chain fatty acid has an aliphatic tail containing 13 to 22 carbons.

Identifier: GO:0015910
Synonyms: peroxisomal long-chain fatty acid import; peroxisomal long-chain fatty acid uptake
Parent terms: is a long-chain fatty acid transport; is a peroxisomal membrane transport; is a intracellular lipid transport; is a fatty acid transmembrane transport
Aspect: biological process
Evidence codes: IEA electronic annotation

Genes annotated directly (1):
- abcd3.S (ATP binding cassette subfamily D member 3 S homeolog): acts upstream of or within, IEA
